Organism: Rattus norvegicus
Source: NCI-Nature Pathway Interaction Database, Enrichment Map gene sets
Note: members projected from human orthologs

Genes (56):
Ifng Il23a Mapk8 Ins2 Esr1 Prkca Hes1 Mapk3 Dusp5 Dusp8 Dusp1 Cdk4 Kat5 Nf1 Hbg1 Nos2 Pou2f1 Pdgfra Mapk11 Col24a1 Mmp2 Bcl2l1 Rb1 Serpinb5 Ccna2
Ddit3 Hrk Mapk9 Mapk1 Cul3 Atf3 Arg1 Dusp10 Socs3 Jund Ruvbl2 Bcl2 Ccnd1 Macroh2a1 Junb Cbfb Ppargc1a Sele Jun Mapk14 Tgfb2 Brca1 Plau Csrp2 Fos
Gadd45a Th Jdp2 Il6 Atf2 Creb1

Pathway: ATF-2 transcription factor network
